NAD+-protein-tyrosine ADP-ribosyltransferase activity (GO:0140808)
Rattus norvegicus, miEAA, GO Annotations indirect mature

microRNAs (2):
- rno-miR-7b
- rno-miR-7a-5p
